Phenotype: chemical compound accumulation: increased (cholesterol)
Species: Saccharomyces cerevisiae S288C
Database: Saccharomyces Genome Database phenotype annotations
Parent terms: is a chemical compound accumulation: increased

Genes whose perturbation gives this phenotype (1):
- UPC2 (Upc2p): gain of function, classical genetics, 20-fold increase in aerobic uptake of exogenous cholesterol; aerobically growth wt cells are unable  PMID:9696767
